# GOMF_METALLOENDOPEPTIDASE_ACTIVITY

Organism: Mus musculus
Source: MSigDB 2026.2.Mm, GO molecular function

metalloendopeptidase activity

Members (118):
- Ace (angiotensin I converting enzyme)
- Adam10 (a disintegrin and metallopeptidase domain 10)
- Adam11 (a disintegrin and metallopeptidase domain 11)
- Adam12 (ADAM metallopeptidase domain 12)
- Adam15 (ADAM metallopeptidase domain 15)
- Adam17 (a disintegrin and metallopeptidase domain 17)
- Adam18 (a disintegrin and metallopeptidase domain 18)
- Adam19 (ADAM metallopeptidase domain 19)
- Adam1a (a disintegrin and metallopeptidase domain 1a)
- Adam1b (a disintegrin and metallopeptidase domain 1b)
- Adam2 (a disintegrin and metallopeptidase domain 2)
- Adam20 (a disintegrin and metallopeptidase domain 20)
- Adam21 (a disintegrin and metallopeptidase domain 21)
- Adam22 (a disintegrin and metallopeptidase domain 22)
- Adam23 (a disintegrin and metallopeptidase domain 23)
- Adam24 (ADAM metallopeptidase domain 24)
- Adam25 (ADAM metallopeptidase domain 25)
- Adam26a (ADAM metallopeptidase domain 26A)
- Adam26b (a disintegrin and metallopeptidase domain 26B)
- Adam28 (a disintegrin and metallopeptidase domain 28)
- Adam29 (a disintegrin and metallopeptidase domain 29)
- Adam3 (ADAM metallopeptidase domain 3)
- Adam30 (a disintegrin and metallopeptidase domain 30)
- Adam32 (a disintegrin and metallopeptidase domain 32)
- Adam33 (a disintegrin and metallopeptidase domain 33)
- Adam34 (a disintegrin and metallopeptidase domain 34)
- Adam34l (a disintegrin and metallopeptidase domain 34 like)
- Adam39 (a disintegrin and metallopeptidase domain 39)
- Adam4 (a disintegrin and metallopeptidase domain 4)
- Adam5 (a disintegrin and metallopeptidase domain 5)
- Adam6a (a disintegrin and metallopeptidase domain 6A)
- Adam6b (a disintegrin and metallopeptidase domain 6B)
- Adam7 (a disintegrin and metallopeptidase domain 7)
- Adam8 (a disintegrin and metallopeptidase domain 8)
- Adam9 (ADAM metallopeptidase domain 9)
- Adamdec1 (ADAM-like, decysin 1)
- Adamts1 (ADAM metallopeptidase with thrombospondin type 1 motif 1)
- Adamts10 (ADAM metallopeptidase with thrombospondin type 1 motif 10)
- Adamts12 (ADAM metallopeptidase with thrombospondin type 1 motif 12)
- Adamts13 (ADAM metallopeptidase with thrombospondin type 1 motif 13)
- Adamts14 (ADAM metallopeptidase with thrombospondin type 1 motif 14)
- Adamts15 (ADAM metallopeptidase with thrombospondin type 1 motif 15)
- Adamts16 (ADAM metallopeptidase with thrombospondin type 1 motif 16)
- Adamts17 (ADAM metallopeptidase with thrombospondin type 1 motif 17)
- Adamts18 (ADAM metallopeptidase with thrombospondin type 1 motif 18)
- Adamts19 (ADAM metallopeptidase with thrombospondin type 1 motif 19)
- Adamts2 (ADAM metallopeptidase with thrombospondin type 1 motif 2)
- Adamts20 (ADAM metallopeptidase with thrombospondin type 1 motif 20)
- Adamts3 (ADAM metallopeptidase with thrombospondin type 1 motif 3)
- Adamts4 (ADAM metallopeptidase with thrombospondin type 1 motif 4)
- Adamts5 (ADAM metallopeptidase with thrombospondin type 1 motif 5)
- Adamts6 (ADAM metallopeptidase with thrombospondin type 1 motif 6)
- Adamts7 (ADAM metallopeptidase with thrombospondin type 1 motif 7)
- Adamts8 (ADAM metallopeptidase with thrombospondin type 1 motif 8)
- Adamts9 (ADAM metallopeptidase with thrombospondin type 1 motif 9)
- Afg3l1 (AFG3-like AAA ATPase 1)
- Afg3l2 (AFG3-like AAA ATPase 2)
- Astl (astacin like metalloendopeptidase)
- Atp23 (ATP23 metallopeptidase and ATP synthase assembly factor homolog)
- Bmp1 (bone morphogenetic protein 1)
- Cirop (ciliated left-right organizer metallopeptidase)
- Ece1 (endothelin converting enzyme 1)
- Ece2 (endothelin converting enzyme 2)
- Ecel1 (endothelin converting enzyme-like 1)
- Eef1ece2 (Eef1akmt4-endothelin converting enzyme 2 readthrough)
- Gm4787 (predicted gene 4787)
- Ide (insulin degrading enzyme)
- Kel (Kell metallo-endopeptidase)
- Lmln (leishmanolysin-like (metallopeptidase M8 family))
- Mbtps1 (membrane-bound transcription factor peptidase, site 1)
- Mbtps2 (membrane-bound transcription factor peptidase, site 2)
- Mep1a (meprin 1 alpha)
- Mep1b (meprin 1 beta)
- Mipep (mitochondrial intermediate peptidase)
- Mme (membrane metallo endopeptidase)
- Mmel1 (membrane metalloendopeptidase like 1)
- Mmp10 (matrix metallopeptidase 10)
- Mmp11 (matrix metallopeptidase 11)
- Mmp12 (matrix metallopeptidase 12)
- Mmp13 (matrix metallopeptidase 13)
- Mmp14 (matrix metallopeptidase 14 (membrane-inserted))
- Mmp15 (matrix metallopeptidase 15)
- Mmp16 (matrix metallopeptidase 16)
- Mmp17 (matrix metallopeptidase 17)
- Mmp19 (matrix metallopeptidase 19)
- Mmp1b (matrix metallopeptidase 1b (interstitial collagenase))
- Mmp2 (matrix metallopeptidase 2)
- Mmp20 (matrix metallopeptidase 20 (enamelysin))
- Mmp21 (matrix metallopeptidase 21)
- Mmp23 (matrix metallopeptidase 23)
- Mmp24 (matrix metallopeptidase 24)
- Mmp25 (matrix metallopeptidase 25)
- Mmp27 (matrix metallopeptidase 27)
- Mmp28 (matrix metallopeptidase 28 (epilysin))
- Mmp3 (matrix metallopeptidase 3)
- Mmp7 (matrix metallopeptidase 7)
- Mmp8 (matrix metallopeptidase 8)
- Mmp9 (matrix metallopeptidase 9)
- Nln (neurolysin (metallopeptidase M3 family))
- Nrdc (nardilysin convertase)
- Oma1 (OMA1 zinc metallopeptidase)
- Pappa (pregnancy-associated plasma protein A)
- Pappa2 (pappalysin 2)
- Phex (phosphate regulating endopeptidase homolog, X-linked)
- Pitrm1 (pitrilysin metallepetidase 1)
- Pmpca (peptidase (mitochondrial processing) alpha)
- Pmpcb (peptidase (mitochondrial processing) beta)
- Rce1 (Ras converting CAAX endopeptidase 1)
- Spg7 (SPG7, paraplegin matrix AAA peptidase subunit)
- Sprtn (SprT-like N-terminal domain)
- Thop1 (thimet oligopeptidase 1)
- Tll1 (tolloid-like)
- Tll2 (tolloid-like 2)
- Trabd2b (TraB domain containing 2B)
- Uqcrc2 (ubiquinol cytochrome c reductase core protein 2)
- Ybey (ybeY metallopeptidase)
- Yme1l1 (YME1-like 1 (S. cerevisiae))
- Zmpste24 (zinc metallopeptidase, STE24)

Exact source: GO:0004222
